Set: RNA Polymerase II Transcription Initiation
Species: Homo sapiens
Database: Harmonizome dataset Reactome Pathways 2014
Link: http://www.reactome.org/PathwayBrowser/#/R-HSA-75953
Set type: pathway

Genes (43):
POLR2A, POLR2L, CCNH, TAF11, ERCC3, POLR2I, GTF2A2, TAF6, TAF12, GTF2A1, TBP, POLR2F, TAF9, GTF2H1, POLR2J, POLR2B, TAF4, GTF2F1, GTF2H3, GTF2H2, TAF3, POLR2G, TAF1L, POLR2E, GTF2E2,
MNAT1, GTF2H4, GTF2E1, TAF10, POLR2D, TAF13, TAF4B, POLR2C, POLR2K, ERCC2, TAF9B, CDK7, GTF2B, TAF1, GTF2F2, TAF5, POLR2H, TAF2
